# Stem cell:Liver

Organism: Homo sapiens
Source: Enrichr library CellMarker Augmented 2021
Set type: marker genes of a cell type
Resource: http://biocc.hrbmu.edu.cn/CellMarker/

Genes (24):
KIT, POU5F1, THY1, NCAM1, SOX2, KRT19, SOX9, NES, CD34, CD44, ITGA6, GSTP1, LGR5, UBD, KRT18, ADAM17, DCLK1, NANOG, DLK1, MSI1, AFP, LIN28A, PROM1, EPCAM
